Gene set: His bundle tachycardia
Species: Homo sapiens
Database: Enrichr library Rare Diseases AutoRIF Gene Lists
Set type: genes associated with a disease
Resource: https://amp.pharm.mssm.edu/geneshot/

Genes (72):
- SYT10 (synaptotagmin 10)
- MED1 (mediator complex subunit 1)
- PKP2 (plakophilin 2)
- SCN5A (sodium voltage-gated channel alpha subunit 5)
- NAPA (NSF attachment protein alpha)
- C2 (complement C2)
- APCS (amyloid P component, serum)
- KY (kyphoscoliosis peptidase)
- NAV1 (neuron navigator 1)
- ALG10 (ALG10 alpha-1,2-glucosyltransferase)
- BID (BH3 interacting domain death agonist)
- RYR3 (ryanodine receptor 3)
- BOLL (boule RNA binding protein)
- MAL (mal, T cell differentiation protein (MAL blood group))
- MOK (MOK protein kinase)
- TLE5 (TLE family member 5, transcriptional modulator)
- ODAM (odontogenic, ameloblast associated)
- AMN (amnion associated transmembrane protein)
- AFM (afamin)
- BAD (BCL2 associated agonist of cell death)
- IDE (insulin degrading enzyme)
- MARS1 (methionyl-tRNA synthetase 1)
- TEF (TEF transcription factor, PAR bZIP family member)
- ARC (activity regulated cytoskeleton associated protein)
- INA (internexin neuronal intermediate filament protein alpha)
- AFP (alpha fetoprotein)
- RAN (RAN, member RAS oncogene family)
- HCN4 (hyperpolarization activated cyclic nucleotide gated potassium channel 4)
- NODAL (nodal growth differentiation factor)
- LARS1 (leucyl-tRNA synthetase 1)
- MAG (myelin associated glycoprotein)
- AGA (aspartylglucosaminidase)
- TBX3 (T-box transcription factor 3)
- ATR (ATR checkpoint kinase)
- MTR (5-methyltetrahydrofolate-homocysteine methyltransferase)
- AASS (aminoadipate-semialdehyde synthase)
- APC (APC regulator of Wnt signaling pathway)
- SRC (SRC proto-oncogene, non-receptor tyrosine kinase)
- ATM (ATM serine/threonine kinase)
- MSN (moesin)
- PRX (periaxin)
- TEK (TEK receptor tyrosine kinase)
- MSX2 (msh homeobox 2)
- POR (cytochrome p450 oxidoreductase)
- TTPA (alpha tocopherol transfer protein)
- POLE (DNA polymerase epsilon, catalytic subunit)
- RHO (rhodopsin)
- LMNA (lamin A/C)
- STS (steroid sulfatase)
- REN (renin)
- CAST (calpastatin)
- NMS (neuromedin S)
- PAH (phenylalanine hydroxylase)
- RYR1 (ryanodine receptor 1)
- POLI (DNA polymerase iota)
- CAV3 (caveolin 3)
- ASL (argininosuccinate lyase)
- HP (haptoglobin)
- ACE (angiotensin I converting enzyme)
- TNNI3K (TNNI3 interacting kinase)
- CFTR (CF transmembrane conductance regulator)
- CA2 (carbonic anhydrase 2)
- SMO (smoothened, frizzled class receptor)
- LAT (linker for activation of T cells)
- MCL1 (MCL1 apoptosis regulator, BCL2 family member)
- PTS (6-pyruvoyltetrahydropterin synthase)
- PHB1 (prohibitin 1)
- RYR2 (ryanodine receptor 2)
- ADORA1 (adenosine A1 receptor)
- CHIA (chitinase acidic)
- DAP (death associated protein)
- ID2 (inhibitor of DNA binding 2)
